Organism: Homo sapiens
Source: Enrichr library ENCODE Histone Modifications 2015
Set type: genes marked by a histone modification in a cell type, from ChIP-seq
Resource: http://genome.ucsc.edu/ENCODE/downloads.html

Genes (2000):
AASDHPPT, ABAT, ABCA5, ABCB4, ABCB7, ABCD2, ABCG2, ABHD1, ABHD12B, ABHD18, ABTB1, ACACA, ACAD10, ACAD9, ACAN, ACHE, ACOT13, ACOX1, ACP1, ACSS1, ACVR1C, ACY1, ACY3, ADAM23, ADAM32,
ADAMTS16, ADAMTS20, ADAMTS3, ADAMTS8, ADAT2, ADCY1, ADCY4, ADGB, ADGRV1, ADH5, ADISSP, ADPRM, ADRA2C, AFDN-DT, AFG3L1P, AFTPH, AGBL4, AGO3, AHI1-DT, AIFM1, AIMP2, AIRE, AK9, AKAP5, AKIRIN2-AS1,
AKR7A2, AKR7A3, AKTIP, ALDH3A2, ALDOC, ALG2, ALKBH6, ALOX5, ALX3, AMER2, AMIGO1, AMMECR1L, AMN1, AMZ2, AMZ2P1, ANAPC1, ANKDD1A, ANKEF1, ANKHD1, ANKHD1-EIF4EBP3, ANKIB1, ANKMY2, ANKRD18DP, ANKRD20A11P, ANKRD27,
ANKRD30BL, ANKRD31, ANKRD35, ANKRD36, ANKRD39, ANKRD40, ANKRD6, ANKRD63, ANKS3, ANO3, AOX1, AP3B1, AP3B2, AP3M1, AP4B1, AP5B1, AP5M1, AP5Z1, APBB2, APEX2, APOL6, APOM, ARFGEF3, ARFIP1, ARFIP2,
ARFRP1, ARG2, ARHGAP26, ARHGEF10, ARHGEF7, ARHGEF9, ARID3A, ARID4A, ARL1, ARL6IP6, ARMC1, ARMC3, ARMC6, ARMC9, ARMH4, ARSA, ARSK, ARVCF, ASAH2B, ASF1B, ASH2L, ASIC4, ATF6, ATG10, ATG16L2,
ATG3, ATOH1, ATP11A, ATP1B2, ATP5MC1, ATP5MK, ATP6V0D1, ATP8A1, ATRNL1, AUNIP, B3GNT4, B3GNT7, B4GALNT4, B9D2, BACH1, BAIAP2L1, BANF1, BATF3, BCAS2, BCCIP, BCKDHA, BCO1, BCS1L, BEND5, BGN,
BIRC3, BLM, BLZF1, BMAL2, BMP2, BMP2K, BMP3, BMPER, BOP1, BPNT1, BRAP, BRCA1, BRINP1, BSCL2, BSDC1, BSN, BSN-DT, BTD, BTN3A1, BTN3A2, BUB1, C11ORF48, C12orf42, C12orf56, C14orf119,
C14orf93, C16orf86, C17orf75, C19orf44, C19orf47, C1GALT1C1, C1orf159, C1orf174, C1orf220, C1orf54, C1QL1, C1QTNF2, C2CD4C, C2orf72, C3orf62, C3orf70, C4orf36, C5orf63, C6orf52, C8orf33, C8orf48, CA2, CABCOCO1, CACNA1C, CACNA2D1,
CACNB2, CADM4, CALB2, CAMK4, CAMSAP3, CAMTA1, CAND2, CAPN10, CAPN15, CAPRIN2, CAPS2, CARD8-AS1, CASP4, CASP8AP2, CASTOR1, CATSPERE, CBX8, CBY1, CC2D2A, CCDC121, CCDC13, CCDC134, CCDC136, CCDC137, CCDC141,
CCDC15, CCDC150, CCDC159, CCDC169, CCDC169-SOHLH2, CCDC174, CCDC178, CCDC180, CCDC181, CCDC184, CCDC43, CCDC57, CCDC6, CCDC62, CCDC68, CCDC82, CCDC88C, CCDC97, CCL2, CCNE1, CCNQ, CCS, CCT7, CD24, CD40,
CD99L2, CDC20B, CDC26, CDC42BPG, CDC42EP5, CDCA5, CDH23, CDH24, CDIN1, CDK11A, CDK11B, CDKL2, CDKL5, CDKN2B-AS1, CDYL2, CEBPZ, CELSR3, CENATAC, CENPH, CENPP, CEP104, CEP135, CEP162, CEP290, CEP41,
CEP44, CEP70, CEP72, CEP78, CEP83, CEP85L, CETN3, CFAP119, CFAP144, CFAP161, CFAP20DC, CFAP210, CFAP221, CFAP251, CFAP263, CFAP46, CFAP65, CFAP68, CFAP73, CFAP77, CFAP91, CFAP92, CFAP95, CFAP97, CFL1,
CGN, CHCHD1, CHCHD5, CHFR, CHMP1A, CHMP4C, CHRAC1, CHST13, CHST6, CHST8, CHST9, CIAO1, CIMAP3, CIMIP2C, CIPC, CIRSR, CISH, CKMT2, CLCN4, CLDN1, CLDN11, CLMN, CLN8, CLP1, CLPSL2,
CLPTM1L, CLXN, CLYBL, CMC2, CMC4, CMPK2, CMSS1, CMYA5, CNIH3, CNKSR2, CNOT6L, CNPY4, CNST, COBLL1, COG8, COL14A1, COL21A1, COL24A1, COMMD10, COPG1, COPG2, COPS2, COQ5, COX4I1, COXFA4L3,
CPEB4, CPSF2, CREBBP, CREG2, CRELD2, CRIP3, CRISPLD1, CROCC, CRYBG1, CRYL1, CRYZ, CSAD, CSPG4, CSTF2, CTNNA2, CTNNBIP1, CTNND2, CTNS, CTTNBP2, CTU2, CTXN2, CUEDC1, CUL9, CUTC, CWH43,
CXCL1, CXXC1P1, CYB561, CYB561A3, CYB561D2, CYB5R2, CYP2J2, CYP2U1, CYP4V2, CYTL1, DAPK2, DAW1, DBI, DBX2, DCAF6, DCDC1, DCHS1, DCLRE1B, DCTN5, DDN, DDO, DDX11L2, DDX19A, DDX49, DDX55,
DDX59, DEDD, DELE1, DEMA1, DENND6B, DEPDC5, DGAT2, DGCR6L, DGKG, DHDH, DHRS4, DHRS4L2, DHX35, DHX38, DHX57, DIDO1, DIP2A, DIPK1A, DISP1, DISP2, DISP3, DLEU2, DLGAP1, DLK1, DLL4,
DLX6, DMAC2L, DMD, DMRT2, DNAAF11, DNAAF3, DNAAF8, DNAAF9, DNAH11, DNAH12, DNAH6, DNAH7, DNAH8, DNAJA3, DNAJB9, DNAJC10, DNAJC17, DNAJC19, DNAJC24, DNAJC6, DOC2A, DOCK8, DOK5, DPH3, DPM1,
DPP7, DPY19L2, DPY19L2P2, DPY19L3, DPY30, DRC1, DRC11, DRC5, DTWD2, DTX3L, DUS4L, DUSP8, DUSP9, DYNLRB1, DYNLRB2, DYNLT5, DYRK3, EBF4, ECD, ECM2, ECRG4, EEF1A2, EEF1B2, EEF1DP3, EEPD1,
EFCAB10, EFCAB13, EFCAB7, EFCC1, EFNA2, EFNB3, EGF, EGFEM1P, EGOT, EGR4, EID3, EIF3I, EIF4ENIF1, ELAPOR1, ELFN2, ELL3, ELOVL2, ELP4, EMC2, EMC3, EMC4, EMC7, EMC8, EMID1, EMILIN3,
EML5, EMSY, ENHO, ENO4, ENTREP2, EPB41L3, EPB41L4A, EPHA1, EPHX1, EPHX2, EPHX4, EPS8L2, EPSTI1, ERC2, EREG, ERG28, ERICH6, ERLEC1, ERLIN1, ERMAP, ERMARD, ERP29, ERP44, ESM1, ESPN,
ESR2, ETF1, EXD3, EXOC3, EXOC5, EXOC6, F11R, FABP3, FAF2, FAHD1, FAHD2A, FAHD2B, FAM120A2P, FAM124A, FAM149A, FAM149B1, FAM161B, FAM184B, FAM201A, FAM220A, FAM222A, FAM225A, FAM229B, FAM47E-STBD1, FAM66B,
FAM81A, FAN1, FARSB, FAXC, FBLN7, FBXL20, FBXL21P, FBXO25, FBXO39, FBXO41, FCHO1, FCRLA, FCSK, FDXR, FER1L5, FES, FFAR4, FGF18, FGFR2, FGGY, FHAD1, FHIP1A, FHIP1B, FHIT, FIG4,
FIGNL1, FKBP15, FKRP, FLJ22184, FLJ35024, FLT3, FLT4, FLYWCH2, FMC1, FMN1, FN3K, FOXG1, FOXL1, FOXO4, FOXRED2, FPGT, FPGT-TNNI3K, FRMPD1, FSD1, FUCA1, FZD4, FZD5, FZD9, GAB1, GABBR2,
GABPB1-IT1, GABRD, GABRQ, GADL1, GALNS, GALNT13, GALNT3, GALNT6, GAN, GARIN5A, GAS7, GATC, GBGT1, GBX1, GCC2, GCOM1, GEM, GEN1, GFOD2, GFOD3P, GFRA2, GGPS1, GIMAP2, GINM1, GJA3,
GJB2, GK, GKAP1, GLB1L2, GLB1L3, GLDC, GLIPR1L1, GLOD4, GLRA3, GLRX, GLT8D2, GLUD2, GLYCTK, GM2A, GMDS, GMPPA, GNA14, GNAS, GNMT, GNS, GOLGA2, GOLM2, GOLPH3L, GORAB, GOT1,
GPATCH11, GPC3, GPN3, GPR12, GPR152, GPR27, GPR83, GPRASP3, GPS1, GRIA2, GRIP1, GRK3, GRM2, GSTM4, GSTO2, GSX1, GTF2F1, GTF2H2C, GTF2H2C_2, GTF3C2, GTPBP10, GUSBP4, GUSBP5, GYG2, GYG2P1,
H2AC20, H2AC8, H2BC18, H2BC9, H2BP1, H4C3, H4C8, HACL1, HADHA, HADHB, HAGH, HAP1, HAR1B, HARS1, HARS2, HAUS2, HDAC11, HDAC3, HDAC5, HEATR5B, HEATR6, HECTD2, HELB, HELLS, HERC5,
HES1, HILPDA, HIP1, HIRA, HMMR, HMSD, HNRNPA1L2, HNRNPA2B1, HOMEZ, HOXB13, HPDL, HPS4, HRH3, HS1BP3, HSF1, HSPA6, HTR1D, HTR2A, HUNK, HYAL3, HYDIN, HYKK, ICAM1, ICOSLG, IDH3A,
IFI44, IFI6, IFIH1, IFT172, IFT22, IFT27, IFT52, IFT56, IFT70A, IGF1R, IKZF5, IL11RA, ILF2, IMMP1L, INAFM1, ING2, INO80, INPP5F, INPP5J, INSR, INSYN2A, INTS11, IQGAP2, IQUB, IRAK4,
IRF2BP1, IRGQ, ISG20, ISM2, ITFG1, ITGA9, ITGB1BP1, ITPKA, ITPR1, JAKMIP1, JOSD1, JOSD2, JRKL, JUNB, KANK1, KANK3, KATNB1, KBTBD11, KBTBD6, KCMF1, KCNAB2, KCNB2, KCNE3, KCNF1, KCNJ11,
KCNJ2, KCNJ2-AS1, KCNK1, KCNK13, KCNK15, KCNK9, KCNN4, KCNS2, KCTD19, KCTD2, KCTD5, KCTD7, KCTD8, KCTD9, KDM1B, KIAA0319, KIAA0825, KIAA1586, KIAA1958, KIF11, KIF17, KIF19, KIF9, KLF14, KLHDC9,
KLHL18, KLHL2, KLHL22, KLHL31, KLHL32, KLHL42, KMT5A, KNDC1, KRABD3, KREMEN2, KRT10-AS1, KRT8, KRTCAP2, LAMA3, LAMC3, LCMT1, LDAH, LDHC, LEO1, LGR5, LHFPL5, LIMA1, LIMK2, LINC00028, LINC00189,
LINC00652, LINC01138, LINC01530, LINC02872, LINS1, LLGL2, LMTK1, LNPEP, LOC100127983, LOC100128071, LOC100128191, LOC100128822, LOC100129845, LOC100130522, LOC100130987, LOC100131366, LOC100132111, LOC100132707, LOC100132987, LOC100133612, LOC100133957, LOC100190938, LOC100271702, LOC100286793, LOC100286938,
LOC100287015, LOC100287042, LOC100287482, LOC100288069, LOC100288974, LOC100379224, LOC100499484, LOC100505648, LOC100505666, LOC100505715, LOC100505894, LOC100506874, LOC100506895, LOC100507053, LOC100507055, LOC100507173, LOC100507462, LOC100507589, LOC100507600, LOC100533997, LOC100616668, LOC100628307, LOC144486, LOC147804, LOC148413,
LOC149773, LOC150776, LOC151174, LOC154761, LOC158572, LOC202181, LOC219347, LOC253039, LOC254128, LOC257396, LOC283143, LOC283481, LOC283683, LOC284751, LOC286467, LOC375190, LOC387723, LOC389705, LOC392232, LOC400456, LOC400657, LOC400752, LOC401463, LOC439949, LOC440434,
LOC441242, LOC494558, LOC642846, LOC643037, LOC643201, LOC643387, LOC643733, LOC643988, LOC644554, LOC645431, LOC646851, LOC647323, LOC648987, LOC728084, LOC728323, LOC728752, LOC728819, LOC729852, LOC729911, LOC730091, LOC730102, LOC731275, LOC80054, LOC96610, LPCAT3,
LPIN3, LPP-AS2, LRBA, LRRC14, LRRC3B, LRRC57, LRRC58, LRRC71, LRRC75A, LRRK1, LRRN2, LRWD1, LSM3, LSM7, LTAP1, LTBP1, LVRN, LY6S-AS1, LYAR, LYRM2, LYRM7, MAGEA10, MAGEE2, MAN1B1, MANEA,
MANEAL, MANSC1, MAP1LC3B2, MAP2K5, MAP2K6, MAP2K7, MAP3K7, MAPK8IP2, MAPK9, MAPKAPK3, MARK2P9, MATN3, MAU2, MAX, MBD5, MBNL1-AS1, MBOAT1, MBTPS1, MCF2L, MCPH1, MEA1, MED7, MED8, MEF2D, MEOX1,
METTL18, METTL21A, METTL25, METTL26, METTL27, MEX3A, MFSD1, MFSD11, MFSD2B, MGAT4A, MGAT5B, MGMT, MIB1, MIF4GD, MIMS1, MIR1234, MIR1245B, MIR155, MIR199A1, MIR210HG, MIR26A1, MIR3153, MIR3165, MIR3184, MIR3621,
MIR4479, MIR4651, MIR4783, MIR4787, MIR636, MIR648, MIR661, MIR9-2, MIR93, MIR933, MLF1, MLXIPL, MMACHC, MMD2, MMP24, MMP28, MMUT, MNS1, MNX1, MOAP1, MOCS2, MOGAT1, MORN2, MOSPD2, MPP1,
MPV17, MPV17L2, MRE11, MRM2, MRM3, MRPL12, MRPL14, MRPL2, MRPL20, MRPL32, MRPL39, MRPL43, MRPL47, MRPL9, MRPS11, MRPS16, MRPS23, MRPS27, MRPS7, MSL3B, MT1F, MT1G, MT1M, MTCP1, MTF1,
MTFR2, MTHFSD, MTIF2, MTMR7, MTMR8, MTNR1A, MTOR, MVB12A, MVD, MVK, MX1, MXD1, MYCBP, MYO5B, MYO6, MYORG, MYRF, MYZAP, N4BP2, NAA60, NAA80, NACAD, NAPEPLD, NAPRT, NAT9,
NATD1, NBEAL1, NBEAL2, NBPF11, NCAM2, NCAPH, NCCRP1, NDOR1, NDUFA11, NDUFAF1, NDUFAF5, NDUFAF7, NDUFS1, NECAB1, NECAP1, NECTIN1, NECTIN3, NEFL, NEK10, NEK9, NEO1, NEURL1, NEURL2, NEURL3, NFATC2,
NFE2, NFYA, NGDN, NGLY1, NHLRC1, NHSL2, NICN1, NIF3L1, NIPBL, NIPSNAP3B, NIT1, NKAPL, NKD1, NKX1-2, NMBR, NME5, NME6, NME7, NMNAT1, NMT1, NMU, NMUR1, NOL8, NOP16, NOP9,
NOS1AP, NOVA1, NOXA1, NPAS3, NPAT, NPM2, NQO2, NR1H2, NR2E1, NR4A3, NRK, NRROS, NSL1, NSMCE2, NSUN3, NT5C1A, NTN3, NTPCR, NTRK2, NUDT1, NUDT16, NUDT2, NUDT22, NUDT6, NUF2,
NUP133, NUP188, NUP88, NUP93, NVL, NXPH2, NYNRIN, OASL, OBI1, OGDHL, OGFOD1, OPHN1, ORC1, ORC2, OSBP2, OSCP1, OSMR, OSTF1, OTUD6B, OVOL1, OXSM, PABPC3, PACSIN1, PAIP2B, PALB2,
PAMR1, PAN2, PANX2, PAPOLB, PARP16, PAX7, PC, PCBD2, PCDH10, PCDH17, PCDHA7, PCDHB13, PCDHB14, PCDHB3, PCDHB6, PCDHB9, PCDHGA1, PCDHGA3, PCDHGB3, PCED1A, PCLO, PCYOX1, PDE6D, PDE7A, PDE8B,
PDE9A, PDK3, PDK4, PDX1, PEMT, PES1, PEX11A, PEX11G, PEX12, PEX13, PF4, PF4V1, PFDN2, PFKFB4, PGLS, PGM5, PGM5P2, PGP, PHB1, PHC1, PHF1, PHF10, PHF24, PHF7, PHKA1,
PHKA2, PHOSPHO1, PHOSPHO2, PHOSPHO2-KLHL23, PI4KA, PIAS3, PIBF1, PIGK, PIGM, PIGV, PIGX, PIK3AP1, PIK3CA, PILRB, PIMREG, PIP5KL1, PLAAT1, PLCL2, PLCXD2, PLD1, PLD3, PLEK2, PLEKHH1, PLLP, PLOD3,
PLPP2, PLPPR5, PLS1, PLXDC1, PLXNC1, PMS1, PMS2P5, PMVK, PNISR, PNMA2, PNO1, PNPLA3, POLD4, POLQ, POLR1A, POLR1C, POLR2J, POLR2K, POLR3F, POLR3K, POLRMT, POM121C, POP5, POU3F2, PPARGC1A,
PPCS, PPFIBP2, PPM1J, PPP1R14A, PPP1R1A, PPP1R3D, PPP1R3F, PPP2R3B, PPP2R3C, PPP2R5C, PPP4R3B, PPWD1, PRDM10-DT, PRDX5, PRELID1, PRELID2, PREX1, PREX2, PRH1-PRR4, PRIM2, PRKAA2, PRKACA, PRKN, PRMT5, PROK2,
PRORSD1P, PROX1, PRPF31, PRPF38A, PRPF4, PRR29, PRRG4, PRRT1, PRRX2, PRTFDC1, PSD2, PSMA2, PSMA7, PSMC3IP, PSMC4, PSMC5, PSMD13, PSMD5, PSME3, PTCD2, PTCD3, PTDSS1, PTH2R, PTPA, PTPN23,
PURA, PXDNL, PXYLP1, PYCR1, QTGAL, QTRT2, R3HDM4, RAB11FIP2, RAB11FIP4, RAB22A, RAB27A, RAB27B, RAB3B, RAB3IL1, RAB4B, RAB4B-EGLN2, RAB5B, RABEP2, RAD17, RAD51, RAD51AP1, RAD51AP2, RAD9A, RADX, RAET1G,
RALGAPA2, RALYL, RAMP2, RAP1GAP, RAP1GDS1, RAP2A, RAPGEF2, RAPGEF3, RAPGEF4, RAPGEF5, RAPGEF6, RASA4, RASGEF1A, RASGEF1B, RASGRF1, RASL10B, RASL11B, RASSF10, RASSF5, RASSF8, RAVER1, RBFA, RBM12B-AS1, RBM18, RBM20,
RBM42, RBP7, RBPMS2, RCE1, RCN1, RCOR1, RDM1, RELL2, RETREG3, REV1, RFC2, RFTN2, RGR, RGS10, RGS16, RGS22, RHBDF2, RHBG, RHCG, RHEBL1, RHOBTB1, RHOJ, RIBC2, RIC8A, RIMKLA,
RIMKLB, RIMS3, RIPK4, RMND5B, RNASEH1, RNASEH1-DT, RND1, RNF138P1, RNF166, RNF175, RNF207, RNF212, RNF25, RNF43, RNLS, RNPC3, ROPN1L, ROS1, RPA1, RPAP3, RPIA, RPL23AP82, RPL39L, RPP40, RPPH1,
RPS13, RPS5, RPS6KA6, RPSA2, RPUSD1, RRAD, RRP7A, RRP7BP, RSL1D1, RSPH1, RSPH14, RSPH4A, RTL3, RTL9, RTTN, RUNDC1, RUNDC3B, RWDD2A, RWDD3, RYBP, SACK1B, SAMD12, SAMD4A, SAMD9, SAP30BP,
SARS2, SBDSP1, SCAMP1, SCAND3, SCGN, SCN3B, SCN9A, SCNN1G, SCO1, SCPEP1, SCRN3, SCYL2, SDF2, SDHAF2, SDHAP3, SDK1, SDR42E1, SEC16A, SEC22C, SEC24C, SEC61A2, SELENOF, SELENOI, SEMA4B, SEPHS1,
SEPSECS, SERGEF, SERHL2, SERINC5, SERP2, SESN1, SESN3, SETD2, SETD3, SETDB2, SF3B6, SFRP1, SFRP2, SFT2D1, SFXN4, SGMS1, SGSH, SGSM1, SH3D19, SH3KBP1, SHARPIN, SHBG, SHC4, SHH, SHISA5,
SHOC2, SHPRH, SIGIRR, SIMC1, SIRAL1, SIRT5, SIRT6, SKA3, SKIC3, SLC10A7, SLC12A5, SLC12A9, SLC16A12, SLC16A13, SLC16A5, SLC17A5, SLC18B1, SLC19A3, SLC22A23, SLC24A3, SLC25A11, SLC25A14, SLC25A19, SLC25A28, SLC25A32,
SLC25A34, SLC25A4, SLC25A45, SLC25A46, SLC25A6, SLC26A11, SLC26A6, SLC27A1, SLC27A6, SLC29A2, SLC29A4, SLC30A6, SLC31A1, SLC33A2, SLC35A4, SLC35B1, SLC35E2B, SLC35F1, SLC35F3, SLC38A12, SLC38A3, SLC39A1, SLC40A1, SLC44A3, SLC4A4,
SLC50A1, SLC5A6, SLC66A1, SLC66A3, SLC68A1, SLC6A20, SLC7A3, SLC7A8, SLCO4A1, SLEAR, SLFN12, SLIRP-OT1, SLIT3, SLITRK3, SMARCE1, SMC2, SMC3, SMC6, SMG7-AS1, SMIM10L2A, SMIM10L2B, SMIM15, SMIM26, SMPD2, SMPD3,
SMYD1, SMYD4, SNAI3, SNORA13, SNORA14B, SNORA16A, SNORA24, SNORA50C, SNORA71D, SNORD46, SNORD49A, SNORD58A, SNORD75, SNRNP200, SNTG2, SNX10, SNX22, SNX30, SNX32, SON, SOX21, SOX9, SP110, SP140L, SPA17,
SPAG17, SPAG5, SPAG6, SPAST, SPATA33, SPCS1, SPHK1, SPIRE2, SPMIP4, SPPL2B, SPRYD3, SPSB4, SQOR, SQSTM1, SREK1IP1, SRRD, SRRM3, SSBP1, SSH2, SSTR4, ST13, ST14, ST3GAL3, ST6GALNAC3, ST8SIA6,
STAG3L4, STARD5, STAT5A, STEAP4, STIM1, STK11IP, STK32C, STK36, STK40, STPG1, STRA13, STRBP, STT3B, STUM, STX3, SUCO, SUGP2, SUGT1, SUOX, SUPT3H, SUPT5H, SUPT6H, SUV39H1, SUV39H2, SVOP,
SWT1, SYCE2, SYDE2, SYF2, SYN1, SYNC, SYNGAP1, SYNGR3, SYT14, SYT2, SYT3, SYT9, SZT2, TACR3, TADA2A, TAF2, TAF3, TAF5L, TAOK1, TAPT1, TATDN3, TBC1D1, TBC1D22A, TBC1D30, TBC1D8,
TBC1D9, TBCC, TBL1X, TBL1Y, TBL3, TBXA2R, TBXT, TCAF2, TCEANC, TCF15, TCN2, TCP11L2, TDP1, TEAD2, TEC, TECPR1, TECPR2, TEFM, TEKT2, TEKT3, TEKT4, TENT5C, TEPSIN, TESK1, TESMIN,
TEX9, TFAP2C, TFB1M, TFB2M, TFIP11, TGFA, THADA, THAP10, THAP5, THAP7-AS1, THAP8, THBS4, THEM6, THOC1, THOC5, THOC7, THRB, THSD1P1, THUMPD3, THYN1, TIAM1, TIGD5, TIGD6, TIGD7, TIMM10B,
TIMM17A, TIMM29, TIMM8B, TIRAP, TK1, TLCD1, TLK2, TLR5, TM9SF1, TMCO4, TMED8, TMEM100, TMEM107, TMEM117, TMEM127, TMEM128, TMEM130, TMEM140, TMEM147, TMEM150A, TMEM150C, TMEM161B, TMEM171, TMEM192, TMEM203,
TMEM205, TMEM208, TMEM221, TMEM240, TMEM244, TMEM25, TMEM39B, TMEM45A, TMEM52, TMEM54, TMEM59L, TMEM71, TMEM74, TMEM97, TMTC2, TMTC3, TMUB2, TMX2, TMX2-CTNND1, TNFAIP8, TNFSF9, TNKS2, TNRC6B, TOMM6, TOMM70,
TOP3A, TOP6BL, TP53TG1, TPGS1, TPPP, TPTE2P1, TRAPPC11, TRAPPC13, TRAPPC4, TRIAP1, TRIM11, TRIM45, TRIM6, TRIM6-TRIM34, TRMT13, TRMT1L, TRMT2A, TRMT6, TROAP, TRPT1, TSC2, TSC22D3, TSEN34, TSG101, TSHZ2,
TSPAN2, TSSK3, TST, TTC23L, TTC29, TTC3, TTLL13, TTPA, TUBA8, TUBE1, TUFM, TUT1, TUT4, TWNK, TYK2, TYMSOS, UBAP2L, UBE2D4, UBE2T, UBL5, UBTD1, UBXN8, UCHL3, UCP1, UEVLD,
UFD1, UFL1, ULBP3, UNC5A, UNC5D, UNCX, UQCR10, UQCR11, UQCRC2, USE1, USF3, USP15, USP18, USP20, USP28, USP4, USP46, USP49, USP5, USP51, USPL1, VAMP2, VAMP4, VASH1, VAT1L,
VAV3, VCF2, VIRMA, VPS11, VPS16, VPS26B, VPS26C, VPS33A, VPS50, VSNL1, VSTM5, VTI1A, VTRNA2-1, VWA3B, WARS2, WASHC5, WBP11, WBP2, WDFY3, WDPCP, WDR17, WDR3, WDR45, WDR54, WDR73,
WHAMMP3, WNK4, WNT1, WNT3A, WNT4, WNT7A, WSB2, WWC1, WWC3, XK, XPC, XPO7, XRCC6, YBX2, YIPF1, YPEL1, YRDC, ZBBX, ZBED3, ZBTB1, ZBTB20, ZBTB45, ZBTB47, ZBTB49, ZBTB5,
ZBTB8B, ZC3H12D, ZC3H3, ZC3H7A, ZCCHC17, ZDHHC12, ZDHHC16, ZDHHC3, ZDHHC4, ZDHHC5, ZDHHC6, ZFP3, ZFP30, ZFP69, ZFPL1, ZFYVE9, ZHX2, ZIC5, ZIK1, ZMPSTE24, ZMYND10, ZNF141, ZNF142, ZNF18, ZNF214,
ZNF223, ZNF250, ZNF252P-AS1, ZNF266, ZNF271P, ZNF283, ZNF286B, ZNF302, ZNF321P, ZNF33B, ZNF382, ZNF397, ZNF398, ZNF420, ZNF432, ZNF436-AS1, ZNF438, ZNF444, ZNF451, ZNF454, ZNF460, ZNF461, ZNF467, ZNF470, ZNF492,
ZNF501, ZNF503-AS2, ZNF525, ZNF527, ZNF528, ZNF529, ZNF540, ZNF546, ZNF556, ZNF561, ZNF565, ZNF566, ZNF57, ZNF582, ZNF585B, ZNF594, ZNF600, ZNF613, ZNF614, ZNF615, ZNF630, ZNF677, ZNF696, ZNF700, ZNF701,
ZNF747, ZNF75A, ZNF761, ZNF77, ZNF778, ZNF781, ZNF783, ZNF784, ZNF785, ZNF790, ZNF791, ZNF804A, ZNF81, ZNF837, ZNF845, ZNF846, ZNF890P, ZNHIT1, ZRANB3, ZSCAN16, ZSCAN2, ZSCAN22, ZSWIM2, ZSWIM5, ZSWIM6

Gene list: H3K4me3 skeletal muscle myoblast hg19
